# regulation of Arp2/3 complex-mediated actin nucleation (GO:0034315)

Organism: Homo sapiens
Source: miEAA, GO Annotations indirect mature

microRNAs (128):
hsa-let-7b-5p, hsa-miR-106b-3p, hsa-miR-1237-3p, hsa-miR-124-3p, hsa-miR-124-5p, hsa-miR-125b-5p, hsa-miR-1282, hsa-miR-1297, hsa-miR-145-5p, hsa-miR-149-5p, hsa-miR-153-3p, hsa-miR-155-5p, hsa-miR-15a-5p, hsa-miR-15b-5p, hsa-miR-16-5p, hsa-miR-181a-2-3p, hsa-miR-181a-5p, hsa-miR-181b-5p, hsa-miR-181c-5p, hsa-miR-181d-5p, hsa-miR-183-5p, hsa-miR-1911-5p, hsa-miR-195-5p, hsa-miR-208a-3p, hsa-miR-208b-3p,
hsa-miR-2117, hsa-miR-2276-3p, hsa-miR-2278, hsa-miR-23b-3p, hsa-miR-2467-3p, hsa-miR-25-3p, hsa-miR-2681-5p, hsa-miR-26a-5p, hsa-miR-26b-5p, hsa-miR-27a-3p, hsa-miR-296-3p, hsa-miR-3064-3p, hsa-miR-30b-5p, hsa-miR-30c-5p, hsa-miR-31-5p, hsa-miR-3182, hsa-miR-32-5p, hsa-miR-320a-3p, hsa-miR-320b, hsa-miR-320c, hsa-miR-320d, hsa-miR-324-5p, hsa-miR-331-3p, hsa-miR-335-5p, hsa-miR-338-5p,
hsa-miR-34a-5p, hsa-miR-3616-3p, hsa-miR-363-3p, hsa-miR-3667-5p, hsa-miR-367-3p, hsa-miR-3940-5p, hsa-miR-3978, hsa-miR-4255, hsa-miR-4261, hsa-miR-4270, hsa-miR-4273, hsa-miR-4320, hsa-miR-4422, hsa-miR-4429, hsa-miR-4433b-3p, hsa-miR-4441, hsa-miR-4465, hsa-miR-448, hsa-miR-4507, hsa-miR-4682, hsa-miR-4685-5p, hsa-miR-4693-3p, hsa-miR-4712-3p, hsa-miR-4715-3p, hsa-miR-4738-3p,
hsa-miR-4776-3p, hsa-miR-499a-5p, hsa-miR-5004-3p, hsa-miR-5088-3p, hsa-miR-516a-5p, hsa-miR-5195-3p, hsa-miR-548aa, hsa-miR-548ac, hsa-miR-548ae-3p, hsa-miR-548ah-3p, hsa-miR-548aj-3p, hsa-miR-548am-3p, hsa-miR-548ao-3p, hsa-miR-548ap-3p, hsa-miR-548aq-3p, hsa-miR-548av-3p, hsa-miR-548bb-3p, hsa-miR-548d-3p, hsa-miR-548h-3p, hsa-miR-548j-3p, hsa-miR-548t-3p, hsa-miR-548x-3p, hsa-miR-548z, hsa-miR-591, hsa-miR-598-3p,
hsa-miR-615-3p, hsa-miR-624-5p, hsa-miR-642b-5p, hsa-miR-6502-3p, hsa-miR-6509-3p, hsa-miR-6513-3p, hsa-miR-6722-5p, hsa-miR-6731-5p, hsa-miR-6740-5p, hsa-miR-6754-5p, hsa-miR-6760-5p, hsa-miR-6776-3p, hsa-miR-6835-3p, hsa-miR-6837-5p, hsa-miR-6839-3p, hsa-miR-6867-5p, hsa-miR-7113-5p, hsa-miR-7156-5p, hsa-miR-760, hsa-miR-8057, hsa-miR-8077, hsa-miR-8085, hsa-miR-877-3p, hsa-miR-890, hsa-miR-92a-3p,
hsa-miR-92b-3p, hsa-miR-93-3p, hsa-miR-95-5p
